HD-AIP mouse model
Homo sapiens, Enrichr library Enrichr Users Contributed Lists 2020

Set type: gene lists contributed by users
Resource: https://maayanlab.cloud/Enrichr

Genes (297):
ABCA4, ACE, ADAMTS19, ADAMTS4, ADARB1, ADGRD1, AGT, AGXT2, AK7, AKT1S1, ALAS1, AMOTL1, ANO1, APBA3, AQP1, ARC, ASPA, BRD3, C3, CAB39L, CACNA2D2, CACNG4, CACNG5, CALB2, CAMK2D,
CAPN11, CBL, CCDC136, CCDC170, CCDC40, CCKBR, CD27, CD93, CDHR3, CELSR3, CEP131, CFAP161, CGNL1, CHRNA3, CHRNA4, CHRNB4, CIMAP1B, CIT, CLDN1, CLDN11, CLDN2, CLIC6, CNP, CNTN2, CNTN6,
COL24A1, COL27A1, COL3A1, COL5A1, COL5A3, COL6A3, COL8A1, COL8A2, COL9A3, COX6A2, CPNE9, CRHBP, CRHR1, CROCC2, CTXN3, CXCL5, CXCL6, CYBRD1, DDHD1, DDR1, DEFB1, DNAH10, DRC7, DUSP26, DVL2,
EBF3, ECEL1, EDN1, ELMO1, ENDOU, ENPP2, EPC1, EPHA8, ERBB3, ERBIN, F5, FA2H, FAM180A, FAM216B, FAP, FHDC1, FLNC, FMO1, FMOD, FOLR1, FOSL2, FOXJ1, FOXP2, FREM1, FREM3,
FRMPD2, FRMPD2B, FXYD2, FXYD6, FXYD6P3, FZD10, FZD4, GAB1, GDPD5, GJC2, GJC3, GLCE, GNG8, GPR139, GPR151, GPR153, GPR4, GPR88, GRID2IP, GRM4, GSN, HCN4, HR, IFT46, IGF2,
IGFBP2, IGFBP6, IGFBPL1, IGSF1, IGSF5, IRX1, IRX2, JUNB, KCNE2, KCNH3, KCNJ2, KCTD12, KL, KLHDC7A, KRCC1, KRT18, KRT2, LAMC2, LAMP5, LARS2, LDLR, LEF1, LEPR, LINC02210-CRHR1, LPAR1,
LRRC17, LRRC55, LRRC74B, MAG, MAL, MCAM, MIR134, MIR324, MIR331, MIR369, MIR377, MIR382, MIR410, MIR412, MIR485, MIR668, MOG, MSH5, MYOC, MYRF, NES, NEXN, NHLH2, NLRX1, NPY,
NRBP2, NTAN1, NTNG1, P2RX7, PARP1, PATJ, PCOLCE, PCP4, PDIA4, PDP1, PENK, PERP, PFAS, PLA2G5, PLCB4, PLCH1, PLD5, PLEKHD1, PLEKHG1, PLEKHH1, PLP1, PLXNB3, PON3, POU4F1, PRKCD,
PRKCH, PRLR, PRR32, PTPN4, PTTG1, PTTG2, PTTG3P, RAB37, RABGGTB, RALGAPA1, RAMP3, RASGEF1A, REC8, RET, RGS16, RGS22, RGS3, RIMS3, RNF152, RNF225, RNF26, RORA, RPRM, SATB2, SAXO4,
SC5D, SCUBE2, SEMA4G, SEMA6A, SIX3, SLC13A4, SLC14A2, SLC16A12, SLC17A6, SLC29A1, SLC31A1, SLC37A2, SLC37A4, SLC4A5, SLITRK6, SLN, SMURF2, SNHG15, SNTN, SOSTDC1, SOX10, SPINT2, SRGAP1, SST, ST7,
STEAP1, STEAP1B, STOML3, SULF1, SYNDIG1L, SYNPO2, SYT15, SYT15B, SYT6, SYT9, TACR1, TCF7L2, THBS4, TMEM125, TMEM212, TMEM278, TNC, TNNT1, TNRC6B, TPRN, TRH, TRPC3, TRPS1, TRPV4, TSPAN18,
TSPAN2, TTR, TTYH2, TXNIP, UNC13C, UNC5B, VANGL1, VASH2, VAV3, VEZT, VIM, VIP, VIPR2, WDR86, WFIKKN2, WNT3, WNT9B, ZFHX3, ZIC1, ZIC2, ZIC3, ZIC4
